Set: Neoplasm of uncertain or unknown behavior of ovary
Species: Homo sapiens
Database: Enrichr library DisGeNET
Set type: genes associated with a disease
Resource: https://www.disgenet.org

Genes (34):
AKT1 AKT2 ATM ATR BARD1 BRAF BRCA1 BRCA2 BRIP1 CCNE1 CDK12 CHEK2 CTNNB1 ERBB2 ERCC4 ERCC6 ESR1 KRAS MAP2K1 MLH1 MSH2 MSH6 OPCML PALB2 PIK3CA
PIK3R1 PMS1 PMS2 PTEN RNF43 RRAS2 SMARCA4 STK11 TP53
